Organism: Homo sapiens
Source: ChEA3 tissue library, hematopoietic
Content: genes co-expressed with the factor in samples of this tissue

Co-expressed genes (300):
KRT8P48, RP11-252O18.3, RP11-757O6.6, SNX18P23, SCN4A, SNX18P26, RP3-339A18.3, DEFB110, KRT8P21, RP11-155G14.1, TM4SF5, DDX18P6, PTGES3P2, KRT8P36, LGI4, RP1-3E10.2, AKT3, MEIS3P2, RTP4, RP3-432I18.1, AC021876.4, RP4-657E11.10, RP11-200A13.2, CTD-2024I7.1, UBE2Q2P8,
TPM3P1, SPECC1L, FTLP8, MTERF2, NRIP1, CYP2AB1P, TNNI3K, STAT5A, KLRA1P, PEX5, RPS10P20, CAPN14, AC019097.7, RP11-520H14.1, RP5-862P8.2, RP11-274J15.2, ZFP91-CNTF, LIX1L, PTPRZ1, NT5M, PGM2L1, AC009487.6, CYP19A1, RPSAP10, RPL7P61,
ARMCX7P, H1-12P, RPL7P25, RPL31P28, KRT8P44, RPS20P24, RPS2P2, BTC, PYDC1, RP11-80H18.3, DNAJA1P3, JKAMP, RPL23AP59, ZDHHC20, RCOR3, CTC-454I21.3, LYSET, TPM3P6, RP11-397P13.6, SAMD9, UPK1A, RUFY2, STAU2, RCC1L, ANKMY1,
SLC16A5, RP11-430C1.2, POLI, RP11-307O1.1, LARP4, TMEM14EP, PTPN2, FAAP20, RPSAP75, RP11-51O6.1, FPGT-TNNI3K, RP11-489M13.1, SLAIN2, EEF1GP4, FGD1, GNAQ, FAM197Y7, MRPL1, RP11-278L15.6, EGLN3, LRRC27, EEF1A1P42, CLEC20A, LRRC8D, RAB40B,
ORC2, ULK4P2, RP4-725G10.3, ATP5MGP3, RPL23P11, WWTR1, RAB18, RWDD4, TUBG2, APOF, CENPL, AC016691.2, UPK3B, RP11-190C22.1, CDC5L, NBDY, RP11-163G10.2, LSM10, PAH, UBE3D, PIK3R4, NACA2, RPL31P49, EMCN, RPL7P33,
SLC9B1, RP11-137N23.1, RP11-1110J8.1, RP11-79D8.2, APPL1, RP11-496H15.2, RPS20P10, CIAO3, NEK1, RP11-452D2.2, GAPDHP21, RPL7P26, RPL12P39, HERC3, RP11-849F2.10, RPL30P14, RP11-114H23.3, FAM197Y3, RPL23AP35, ENTR1, SLC23A1, RP11-532L16.1, AC016753.1, AMER3, RP11-259P15.1,
ZNF747, RPL12P19, PURB, EXOSC7, SLC25A18, RP11-54D18.4, RPL23AP77, HSPE1P2, GAPDHP73, RP11-693N9.2, SFXN5, EXOSC6, ZSCAN25, HSD17B8, RP11-393N4.2, UBE2Q2P6, DTX3, USO1, RP11-147I3.1, SAV1, TRAPPC2, DARS2, AIPL1, CD300LG, RPL5P18,
TMEM156, RPS15AP1, ATP5MC2P4, KCNN1, TMEM200B, EPC2, NUDT16L2P, CNOT11, RPL12P13, RPL9P25, RP11-796G6.1, DPM3, RP3-340B19.2, BACE2, CCDC18, RP4-575N6.2, COQ6, PSD2, PPP1R14D, CEP63, FGF17, RPSAP8, RP11-422P24.9, ZNF827, DCUN1D1,
AC079834.1, RP11-59H1.1, ANAPC10P1, MVB12A, HTR2A, GNL3LP1, RPL32P34, SNX18P12, KLF5, RPL30P4, RPL7P37, AC025750.5, AC104843.3, RPS4XP20, TIE1, CWC22, FXYD3, JAKMIP3, RPL7P23, TMEM39A, PARGP1, SH3BP5, CARM1LP, TGIF2, EIF3H,
RPS2P48, HOPX, MRPS21, DTD2, CCNI2, RP11-113C12.2, TXN2, VENTXP4, ANKRD29, AC016577.1, PRR4, AC009120.3, EFCC1, FRMD1, PHKG2, OCLN, RP11-403E24.1, ZNF808, RPS2P55, AL360294.1, RP11-307I14.2, KIAA1586, CNOT4, RPS27P23, CNBD2,
GAPDHP40, ELK3, NEDD8, RPL12P14, RPL34P34, CERT1, RPS17P2, RB1CC1, SPINK2, CBFA2T2, CGN, RP11-336N8.3, FRG2, NEDD8-MDP1, ZNF610, H3C4, TARS3, MIER1, MED27, VSIG1, RPL7P56, KIF13B, RP11-681N23.1, RP11-216M21.1, RNASE4,
PPM1D, XRCC6P2, CTD-2073O6.1, RP11-182I10.1, RPL29P19, RPL7P47, KRT18P19, RP11-133K1.1, TPM3P9, ZSCAN31, AC009302.2, RP11-215A21.2, NPM1P18, CKLF, HYAL1, POPDC1, RPL3P3, ENTPD1, FGD5P1, KRTAP9-6, RP11-64C12.3, ALDH3A1, ASAH2, CPNE8, MRPL46

Transcription factor: ZNF135 (zinc finger protein 135)
